RP11-379B18.5
Homo sapiens, miEAA, NPInter mature

microRNAs (19):
- hsa-miR-6884-5p
- hsa-miR-27b-3p
- hsa-miR-29b-2-5p
- hsa-miR-342-3p
- hsa-miR-3681-3p
- hsa-miR-381-3p
- hsa-miR-216a-3p
- hsa-miR-431-5p
- hsa-miR-490-3p
- hsa-miR-542-3p
- hsa-miR-409-5p
- hsa-miR-485-3p
- hsa-miR-300
- hsa-miR-149-3p
- hsa-miR-6504-3p
- hsa-miR-29a-5p
- hsa-miR-335-3p
- hsa-miR-106a-3p
- hsa-miR-3064-3p
